Organism: Homo sapiens
Source: Enrichr library Reactome 2022
Set type: genes taking part in a curated pathway
Resource: https://reactome.org/download-data

Genes (89):
- TRIM5 (tripartite motif containing 5)
- PTPN6 (protein tyrosine phosphatase non-receptor type 6)
- OAS1 (2'-5'-oligoadenylate synthetase 1)
- GBP1 (guanylate binding protein 1)
- HLA-DRB5 (major histocompatibility complex, class II, DR beta 5)
- HLA-DQB2 (major histocompatibility complex, class II, DQ beta 2)
- IRF2 (interferon regulatory factor 2)
- MID1 (midline 1)
- OAS3 (2'-5'-oligoadenylate synthetase 3)
- HLA-G (major histocompatibility complex, class I, G)
- TRIM48 (tripartite motif containing 48)
- CAMK2A (calcium/calmodulin dependent protein kinase II alpha)
- STAT1 (signal transducer and activator of transcription 1)
- PTPN11 (protein tyrosine phosphatase non-receptor type 11)
- IRF5 (interferon regulatory factor 5)
- HLA-B (major histocompatibility complex, class I, B)
- GBP6 (guanylate binding protein family member 6)
- OAS2 (2'-5'-oligoadenylate synthetase 2)
- TRIM38 (tripartite motif containing 38)
- PTPN2 (protein tyrosine phosphatase non-receptor type 2)
- HLA-DPA1 (major histocompatibility complex, class II, DP alpha 1)
- TRIM26 (tripartite motif containing 26)
- CD44 (CD44 molecule (IN blood group))
- TRIM21 (tripartite motif containing 21)
- TRIM68 (tripartite motif containing 68)
- IFNGR2 (interferon gamma receptor 2)
- MT2A (metallothionein 2A)
- HLA-A (major histocompatibility complex, class I, A)
- IRF1 (interferon regulatory factor 1)
- PRKCD (protein kinase C delta)
- PTPN1 (protein tyrosine phosphatase non-receptor type 1)
- SMAD7 (SMAD family member 7)
- TRIM17 (tripartite motif containing 17)
- TRIM8 (tripartite motif containing 8)
- TRIM45 (tripartite motif containing 45)
- TRIM2 (tripartite motif containing 2)
- GBP7 (guanylate binding protein 7)
- IFNGR1 (interferon gamma receptor 1)
- CIITA (class II major histocompatibility complex transactivator)
- FCGR1A (Fc gamma receptor Ia)
- IFNG (interferon gamma)
- IRF6 (interferon regulatory factor 6)
- HLA-C (major histocompatibility complex, class I, C)
- IRF9 (interferon regulatory factor 9)
- CAMK2G (calcium/calmodulin dependent protein kinase II gamma)
- HLA-DRB1 (major histocompatibility complex, class II, DR beta 1)
- GBP5 (guanylate binding protein 5)
- NCAM1 (neural cell adhesion molecule 1)
- CAMK2D (calcium/calmodulin dependent protein kinase II delta)
- TRIM3 (tripartite motif containing 3)
- TRIM10 (tripartite motif containing 10)
- TRIM29 (tripartite motif containing 29)
- HLA-DRA (major histocompatibility complex, class II, DR alpha)
- IRF3 (interferon regulatory factor 3)
- SOCS3 (suppressor of cytokine signaling 3)
- GBP2 (guanylate binding protein 2)
- GBP4 (guanylate binding protein 4)
- PTAFR (platelet activating factor receptor)
- JAK2 (Janus kinase 2)
- IFI30 (IFI30 lysosomal thiol reductase)
- TRIM31 (tripartite motif containing 31)
- TRIM6-TRIM34 (TRIM6-TRIM34 readthrough)
- IRF7 (interferon regulatory factor 7)
- TRIM22 (tripartite motif containing 22)
- IRF8 (interferon regulatory factor 8)
- HLA-F (major histocompatibility complex, class I, F)
- PIAS1 (protein inhibitor of activated STAT 1)
- PML (PML nuclear body scaffold)
- SP100 (SP100 nuclear body protein)
- OASL (2'-5'-oligoadenylate synthetase like)
- ICAM1 (intercellular adhesion molecule 1)
- HLA-DQA1 (major histocompatibility complex, class II, DQ alpha 1)
- IRF4 (interferon regulatory factor 4)
- TRIM46 (tripartite motif containing 46)
- TRIM25 (tripartite motif containing 25)
- HLA-DRB3 (major histocompatibility complex, class II, DR beta 3)
- TRIM14 (tripartite motif containing 14)
- B2M (beta-2-microglobulin)
- HLA-DRB4 (major histocompatibility complex, class II, DR beta 4)
- SUMO1 (small ubiquitin like modifier 1)
- HLA-E (major histocompatibility complex, class I, E)
- HLA-DQA2 (major histocompatibility complex, class II, DQ alpha 2)
- JAK1 (Janus kinase 1)
- TRIM62 (tripartite motif containing 62)
- SOCS1 (suppressor of cytokine signaling 1)
- TRIM35 (tripartite motif containing 35)
- VCAM1 (vascular cell adhesion molecule 1)
- BCL11B (BCL11 transcription factor B)
- CAMK2B (calcium/calmodulin dependent protein kinase II beta)

Gene set: Interferon Gamma Signaling R-HSA-877300
